deacylase activity
Gallus gallus, Gene Ontology annotations

Catalysis of the reaction: R-CO-X + H2O = R-COOH + HX, hydrolysis of an acyl group or groups from a substrate molecule.

Identifier: GO:0160215
Parent terms: is a catalytic activity
Child terms with annotated genes: aminoacyl-tRNA deacylase activity (10); acyl-CoA hydrolase activity (18); deacetylase activity (29); NAD-dependent protein lysine deacylase activity (7); protein lysine delactylase activity (3)
Aspect: molecular function
Evidence codes: IBA biological aspect of ancestor; IEA electronic annotation

Genes annotated directly (1):
- PGAP1 (post-GPI attachment to proteins 1): enables, IBA; IEA

Further genes annotated to more specific terms (57):
A0A8V0XPS2, A0A8V0XVI6, AADAC, AARS2, AARSD1, ABCD2, ACAA2, ACOT11, ACOT12, ACOT1L, ACOT6, ACOT7, ACOT8, ACOT9, ADPRHL2, AMDHD2, CLN5, DESI2, DTD1, DTD2, HADHA, HDAC1, HDAC10, HDAC11, HDAC2,
HDAC3, HDAC4, HDAC7, HDAC8, HDAC9, HIBCH, IARS, IARS2, LARS, LARS2, LOC107049913, LOC428872, MBLAC2, MIER1, MIER2, NDST1, NDST2, NDST3, NDST4, OARD1, PCYT2, PIGL, PRORSD1P, SIRT1, SIRT2,
SIRT3, SIRT4, SIRT5, SIRT6, SUDS3, THEM4, YDJC
